Reactome Pathways 2024
Organism: Homo sapiens
Source: Enrichr
Each entry lists genes taking part in a curated pathway.

Biosynthesis Of Lipoxins (LX): ALOX12, ALOX5, ALOX5AP, HPGD, LTC4S, PTGR1
Biosynthesis Of Maresin-Like SPMs: CYP1A2, CYP2C8, CYP2C9, CYP2D6, CYP2E1, CYP3A4
Biosynthesis Of Maresins: ALOX5, CYP1A2, CYP2C8, CYP2C9, CYP2D6, CYP2E1, CYP3A4, EPHX2
Branched-chain Ketoacid Dehydrogenase Kinase Deficiency: BCKDHA, BCKDHB, BCKDK, DBT, DLD
CDC6 Association With The ORC Origin Complex: CDC6, MCM8, ORC1, ORC2, ORC3, ORC4, ORC5, ORC6
CDH11 Homotypic And Heterotypic Interactions: CDH11, CDH24, CDH8, CTNNA1, CTNNB1, CTNND1, JUP
CLEC7A Inflammasome Pathway: CASP8, IL1B, MALT1, NFKB1, PYCARD, RELA
CREB Phosphorylation: ATF1, CREB1, MAPKAPK2, RPS6KA1, RPS6KA2, RPS6KA3, RPS6KA5
CREB1 Phosphorylation Through The Activation Of CaMKII CaMKK CaMKIV Cascasde: CALM1, CAMK2B, CAMK2G, CAMK4, CAMKK1, CAMKK2, CREB1, KPNA2
Metal Sequestration By Antimicrobial Proteins: LCN2, LTF, S100A7, S100A7A, S100A8, S100A9
Cation-coupled Chloride Cotransporters: SLC12A1, SLC12A2, SLC12A3, SLC12A4, SLC12A5, SLC12A6, SLC12A7
ChREBP Activates Metabolic Gene Expression: ACACA, ACACB, ACLY, AGPAT1, FASN, MLX, MLXIPL, PKLR
Choline Catabolism: ALDH7A1, BHMT, CHDH, DMGDH, SARDH, SLC44A1
Chylomicron Clearance: APOB, APOE, LDLR, LDLRAP1, LIPC
Ciprofloxacin ADME: ABCG2, ALB, SLC22A1, SLC22A8, SLCO1A2
Cobalamin (Cbl) Metabolism: MMAA, MMAB, MMACHC, MMADHC, MMUT, MTR, MTRR
Coenzyme A Biosynthesis: COASY, DCAKD, PANK1, PANK2, PANK3, PPCDC, PPCS
Conjugation Of Benzoate With Glycine: ACSM1, ACSM2B, GLYAT, GLYATL1, GLYATL2, GLYATL3
Conjugation Of Salicylate With Glycine: ACSM2A, ACSM2B, ACSM4, ACSM5, GLYAT, GLYATL1, GLYATL2, GLYATL3
Constitutive Signaling By NOTCH1 t(7;9)(NOTCH1 M1580 K2555) Translocation Mutant: ADAM10, ADAM17, DLL1, DLL4, JAG1, JAG2, NOTCH1
Cross-presentation Of Particulate Exogenous Antigens (Phagosomes): CD36, CYBA, CYBB, ITGAV, ITGB5, NCF1, NCF2, NCF4
FBXW7 Mutants And NOTCH1 In Cancer: CUL1, FBXW7, NOTCH1, RBX1, SKP1
DEx H-box Helicases Activate Type I IFN And Inflammatory Cytokines Production: DHX36, DHX9, IRF7, MYD88, NFKB1, NFKB2, RELA
DNA Damage Reversal: ALKBH2, ALKBH3, ALKBH5, ASCC1, ASCC2, ASCC3, FTO, MGMT
DNA Replication Initiation: POLA1, POLA2, POLE, POLE2, POLE3, POLE4, PRIM1, PRIM2
Defective B4GALT1 Causes B4GALT1-CDG (CDG-2d): ACAN, B4GALT1, FMOD, KERA, LUM, OGN, OMD, PRELP
Defective CHST14 Causes EDS, Musculocontractural Type: BCAN, BGN, CHST14, CSPG4, CSPG5, DCN, NCAN, VCAN
Defective CHST3 Causes SEDCJD: BCAN, BGN, CHST3, CSPG4, CSPG5, DCN, NCAN, VCAN
Defective CHST6 Causes MCDC1: ACAN, CHST6, FMOD, KERA, LUM, OGN, OMD, PRELP
Defective CHSY1 Causes TPBS: BCAN, BGN, CHSY1, CSPG4, CSPG5, DCN, NCAN, VCAN
Defective CSF2RA Causes SMDP4: CSF2RA, CSF2RB, SFTA3, SFTPA1, SFTPA2, SFTPB, SFTPC, SFTPD
Defective CSF2RB Causes SMDP5: CSF2RA, CSF2RB, SFTA3, SFTPA1, SFTPA2, SFTPB, SFTPC, SFTPD
Defective HLCS Causes Multiple Carboxylase Deficiency: ACACA, HLCS, MCCC1, MCCC2, PC, PCCA, PCCB
Defective LFNG Causes SCDO3: LFNG, NOTCH1, NOTCH2, NOTCH3, NOTCH4
Defective ST3GAL3 Causes MCT12 And EIEE15: ACAN, FMOD, KERA, LUM, OGN, OMD, PRELP, ST3GAL3
Defective Binding Of VWF Variant To GPIb IX V: COL1A1, COL1A2, GP1BA, GP1BB, GP5, GP9, VWF
Defective Factor VIII Causes Hemophilia A: F10, F2, F8, F9, TPST1, TPST2, VWF
Defects In Biotin (Btn) Metabolism: ACACA, BTD, HLCS, MCCC1, MCCC2, PC, PCCA, PCCB
Defects Of Platelet Adhesion To Exposed Collagen: ADAMTS13, COL1A1, COL1A2, GP1BA, GP1BB, GP5, GP9, VWF
Digestion Of Dietary Lipid: CEL, CLPS, LIPF, PNLIP, PNLIPRP1, PNLIPRP2, PNLIPRP3
